# nuclear mRNA surveillance (GO:0071028)

Organism: Saccharomyces cerevisiae
Source: YeastEnrichr library GO Biological Process 2018
Set type: genes annotated to a Gene Ontology biological process

Genes (25):
- AIR1 (TRAMP complex RNA-binding subunit)
- AIR2 (TRAMP complex RNA-binding subunit)
- DIS3 (exosome catalytic subunit DIS3)
- GBP2 (single-stranded telomeric DNA-binding/mRNA-binding protein)
- HRB1 (mRNA-binding protein)
- LRP1 (Lrp1p)
- MPP6 (Mpp6p)
- MTR3 (exosome non-catalytic core subunit MTR3)
- MTR4 (ATP-dependent RNA helicase MTR4)
- NAB3 (Nab3p)
- NRD1 (Nrd1 complex RNA-binding subunit)
- PAP2 (non-canonical poly(A) polymerase PAP2)
- PIN4 (Pin4p)
- RAT1 (ssRNA exonuclease RAT1)
- RRP42 (exosome non-catalytic core subunit RRP42)
- RRP43 (exosome non-catalytic core subunit RRP43)
- RRP45 (exosome non-catalytic core subunit RRP45)
- RRP46 (exosome non-catalytic core subunit RRP46)
- RRP6 (exosome nuclease subunit RRP6)
- SAC3 (Sac3p)
- SKI6 (exosome non-catalytic core subunit SKI6)
- SUS1 (Sus1p)
- SWT1 (mRNA-processing endoribonuclease)
- THP1 (Thp1p)
- YJR084W (uncharacterized protein)
